Compound: ML067
Species: Homo sapiens
Database: Probes & Drugs

Targets (6):
- FTL (ferritin light chain): biochemical pActivity 4.55
- GAA (alpha glucosidase): biochemical pActivity 4.25
- MAPK1 (mitogen-activated protein kinase 1): biochemical pActivity 5.1
- POLB (DNA polymerase beta): biochemical pActivity 4.85
- TGR: biochemical pActivity 4.25
- TSHR (thyroid stimulating hormone receptor): biochemical pActivity 5.7
